Organism: Homo sapiens
Source: miEAA, NPInter mature

microRNAs (84):
hsa-miR-425-5p, hsa-miR-483-3p, hsa-miR-449a, hsa-miR-4295, hsa-miR-873-5p, hsa-miR-6088, hsa-miR-378c, hsa-miR-143-3p, hsa-miR-151a-3p, hsa-miR-152-3p, hsa-miR-148b-3p, hsa-miR-3666, hsa-miR-301b-3p, hsa-miR-3064-3p, hsa-miR-29a-3p, hsa-miR-365a-3p, hsa-miR-136-3p, hsa-miR-9-5p, hsa-miR-301a-3p, hsa-miR-3167, hsa-miR-29c-3p, hsa-miR-1197, hsa-miR-454-3p, hsa-miR-151b, hsa-miR-4264,
hsa-miR-422a, hsa-miR-608, hsa-miR-365b-3p, hsa-miR-329-3p, hsa-miR-2115-3p, hsa-miR-378a-5p, hsa-miR-6893-3p, hsa-miR-4676-3p, hsa-miR-517-5p, hsa-miR-490-3p, hsa-miR-3176, hsa-miR-637, hsa-miR-485-3p, hsa-miR-4770, hsa-miR-205-3p, hsa-miR-138-2-3p, hsa-miR-331-3p, hsa-miR-1306-3p, hsa-miR-449b-3p, hsa-miR-378f, hsa-miR-378e, hsa-miR-760, hsa-miR-532-3p, hsa-miR-370-3p, hsa-miR-455-3p,
hsa-miR-362-5p, hsa-miR-150-3p, hsa-miR-330-3p, hsa-miR-6504-3p, hsa-miR-130b-3p, hsa-miR-2276-3p, hsa-miR-4267, hsa-miR-139-3p, hsa-miR-493-5p, hsa-miR-378b, hsa-miR-708-3p, hsa-miR-326, hsa-miR-545-3p, hsa-miR-665, hsa-miR-378h, hsa-miR-34c-5p, hsa-miR-423-5p, hsa-miR-1246, hsa-miR-202-3p, hsa-miR-34a-3p, hsa-miR-3139, hsa-miR-3184-3p, hsa-miR-28-3p, hsa-miR-615-3p, hsa-miR-378d,
hsa-miR-593-3p, hsa-miR-377-3p, hsa-miR-335-3p, hsa-miR-378i, hsa-miR-7-2-3p, hsa-miR-3120-3p, hsa-miR-22-3p, hsa-miR-876-3p, hsa-miR-130a-3p

microRNA set: WDR6
